Gene list: locus
Species: Homo sapiens
Database: Harmonizome dataset GeneRIF Biological Term Annotations
Set type: biological term
Association: gene-biological term associations from literature-supported statements describing functions of genes
Measurement: association by literature curation

Genes (1488):
IHH, IS1, PHF3, COL6A2, MAPK14, CDKN2B, EZH2, ERVW-1, IDS, COL6A1, RAB23, NCOA7, PHF11, KCNJ1, TWIST1, SLCO1B1, CCDC28B, P2RX4, TNXB, HLA-G, TRPM2, ACP1, DBF4, EDN1, OSTM1,
PRRT2, PGR, KIT, IAPP, MRPS30, HDAC3, GRM7, FABP4, GATA1, F2R, PSRC1, DBET, MSH2, IRS2, TUBA4A, HCRTR2, TCF7L2, SOD1, NFATC2, UBE2L3, RET, MIR224, AHI1, SPART, BCAN,
PAX2, FCER1G, ASH1L, HOXC4, RLS4, DLK1, TPRN, COL5A1, PGD, H2BC14, SDHC, NPAS3, KAT6B, AICDA, PIK3CA, NOTCH4, MIXL1, CXCR4, USP11, TRIM63, CHD6, NR3C1, BRAF, ECA1, ABCC6,
SPRR2D, MIR520G, DRD2, FSHMD1A, CNGB3, FBXW4, SPRR2A, CLINT1, AP2A1, NCAN, DISC1, KCNH7, NPPB, HLA-DRB3, ACTN4, DUSP12, SLC3A2, SLC1A3, TMEM170A, RAD51, DPYD, IL1A, PRPH, SLC12A3, F5,
EP300, CSK, SCRN1, OLIG2, BMPR2, GRIP1, ZFYVE26, KISS1, RPL39L, GTF2I, SLC19A2, BCL2, ASB10, CCDC88B, SHBG, DMBT1, MYH9, SPRR1B, HTR2A, PSMD9, MMP1, IGSF8, PDIA2, MTNR1B, ENSA,
HTR1A, SMOC2, JDP2, GAS1, C5, ALDH1L1, ABCG5, TNIP1, KDM3A, DNAJC2, CDR1, ATP1A2, UCP1, BRK1, F7, ROCK2, BLTP3A, AAA1, MTHFR, HNRNPDL, EWSR1, ADCY2, PAH, KDM4A, SLC1A6,
OPRL1, KIF7, CCDC26, HYDIN, BGLAP, PLIN4, SH3TC2, EZR, DGCR6, IGF1R, GH1, KIR2DL2, COL4A4, PRKN, C4BPB, ELP1, FMR1, BDNF, NDUFS1, BANK1, SAX1, FGA, PTP4A1, ADA, SLC6A14,
POU1F1, SLCO1C1, RGS7, RBX1, GABRA2, PCSK9, ACSM3, ITM2A, COMT, SELE, SMAD4, FZD4, SLC34A2, ATP2B4, DYT17, SRY, CYP2B7P, ALS2, NKAPL, RANBP1, PLCB1, MOSPD3, SERPINA5, LY96, PTPN11,
CAT, ZNF804A, ZEB1, USP9Y, MAPT, SIM1, SLC6A4, MIP, JAK2, GSTP1, POLG, ADAM33, SPRR3, KERA, GPR143, CELSR2, BFSP2, LAMA2, DKK3, PYCARD, POU2F3, TRAF1, CHRNB3, FCRLB, EPYC,
STK11, TUBB3, RHO, TAL1, PRODH, BCAR1, ACSF3, PLEKHA1, DCK, HIP1, ACACB, IL4, SLC41A1, TLR6, NOS3, GLUL, ADCYAP1R1, IL3, PTPRR, CCDC50, FADS2, ARMS2, TAP1, TERT, MRE11,
NADSYN1, GLS, AHSG, TGFB3, SORT1, HNRNPA1, ATR, ST7, MYO7A, LRP5, QPCT, PPARD, SPP1, CSTA, PRM2, LTC4S, PRKACA, ETM2, IFNL4, CHRM1, GPX1, PSAT1, BSN, SMARCA2, TOX3,
C5AR1, ATRN, IFNGR1, ABCC5, SHMT1, MACIR, PRKCA, LRRC37BP1, PTCH2, SNRNP200, MECP2, WNT16, MIR206, GPR50, OTSC2, GABRE, CCN4, PTH1R, NCOA3, MASTL, TSNAX, TLR4, ALK, CCL5, SH3GL1,
FGFR2, TRPV6, TSC2, CXCL10, RNF123, NDE1, ADRB2, GIP, DCC, COL25A1, MICA, DLX3, VHL, NUP214, HMGB2, COL4A1, IL6, G6PD, C1QC, GGCX, RIT1, IGF2R, GSK3B, ATP5PD, GLUD2,
NCMAP, CFI, SCN1A, SPG38, TATDN2, HSF1, MEG3, PRM3, SLC22A12, CFH, BCR, OTSC4, CYP2A6, MIR335, MET, CHRFAM7A, FOXO3, ADRB3, IL17RB, GP6, REST, NAT2, DPYSL2, CYP2B6, KDM2A,
ADGRB3, DCTN1, CPS1, NOD2, CYP3A4, MGST2, DLST, SCARB2, VTRNA2-1, HCRTR1, RS1, MLLT10, GNRHR, MALAT1, CMA1, SLURP1, ATF6, GNB1L, CDH13, RNASEL, ERLIN2, STXBP1, TRIM35, IDDM17, PHGDH,
LGALS3, GABPA, SLC23A1, MPC1, IGF2, CORIN, MICB, BCL10, CCN2, GGNBP2, IGLC1, PTPRC, TG, SDHD, ABCB1, PLXNA2, STBMS1, KCNJ2, LMNA, NKX3-1, RAN, IL13RA1, KCNJ5, NID1, SH2B1,
OGA, CYP1B1, DEL10Q26, GJA5, SPTB, CYLD, STX11, CBR3, HTRA1, AQP4, PDE3A, MSI2, ABCC11, CREM, TLX3, HJV, MUC19, SLC14A1, NR1H4, SMARCB1, GALR1, GATA4, SPINK1, CRELD2, ATXN8OS,
FCGR2B, CDKN2C, NEWENTRY, POMGNT1, CKAP4, IRF4, KDR, IGHA1, CD44, BRCA3, OPRM1, CSRP1, LBX1, FBN1, H6PD, CHGB, AKT1, G6PC2, TBP, PCSK5, PMM2, VDR, PRF1, RARA, KCNE1,
RGS17, LRRC32, ARNT, IGL, TLR10, GCH1, C4A, GIMAP4, CNTNAP1, PROM1, TPH2, APOL3, EQTN, ANO1, MCM7, UQCC1, BACE2, NR1I3, ZPBP2, FADS1, CBX3, APBA2, PEMT, H19, DBH,
ATD, SLC1A1, TH, GFRA1, POU4F1, HMGA1, DDX10, NACC1, IMMT, IL2RB, LTA, HPRT1, KLF1, LEPR, PTK6, BLTP1, MGMT, MIR671, SNURF, SGCE, INSR, CDH1, LGI2, SIGLEC8, LTB,
UBE2C, PVT1, SEM1, SP1, SLC1A2, FFAR1, ATXN3, YWHAE, IFNG, MIR452, IL5RA, ITIH4, TRPV4, ABL1, PTCH1, NR4A3, DNMT3A, CLCN2, PLA2G4C, GJB2, DPY19L2, CAV1, HLA-DRA, ERBB4, TCP1,
DSCAM, EVI5, BRCA1, SIAH2, MYC, PTPN2, NELL1, MIR137, CASTOR1, ERBB2, TMIE, CSAG2, CDKN2D, MYOC, CREB1, CLEC4A, EYS, CYP19A1, HLA-DPA1, MIR483, POMC, KAT6A, TFAM, MUTYH, DPH3,
CA1, UFD1, SPG34, CFDP1, IL21, MMP3, HSP90AA1, FAM13A, DDX54, ADD1, USP7, PTGS2, KIR2DL3, PTEN, TP63, NOTCH1, DENND1B, CST3, CYP2D6, DECR1, CETP, SGCD, P2RY12, LHX5, CDKAL1,
PDE4D, PLA2G15, COL2A1, LCE3B, EFEMP1, TSPYL2, HTRA2, EIF2B5, HLA-DPB1, PARK12, NF1, SLC67A1, HDLBP, MRI1, CD40, PROC, MYCN, TCOF1, SHOX2, BCL2L11, IL7R, PHLDA1, LIPC, SHOX, CD226,
CCKAR, ERCC1, CMTX3, NCK2, SLC22A5, PHIP, SLC6A3, JPH3, BLTP3B, ADAMTS7, TCIRG1, BMI1, CRYAA, SIL1, ALPL, NAXE, HNRNPA2B1, MS4A2, TRD, TMEM18, PER2, TANC2, IGF2BP3, C3, GIPR,
BRD2, PPP1R1B, SBF2, C1QA, BRCATA, CBX8, DEFB4A, LEF1, OLIG3, GIPC3, PRL, HTR3C, AGTR1, DIPK1A, YTHDF2, GSTM3, TCERG1, IRAK1, SERPINA6, BCL3, MIR10B, BRCA2, TNFSF8, ACKR1, CHRNA1,
EPC1, RGS2, ING4, ATP7A, LRRTM1, CIITA, ERAP1, ATP7B, ALDH1L2, HAPLN2, SIRT1, FCRL3, TRIM5, RETN, MYO9B, PHOX2B, DEK, FER, CAMK2A, NNAT, DMD, CTRCT37, SLC12A8, DRD4, FGG,
HOXD3, IL2RG, MIEN1, IL38, DNM2, TOMM40, TRIB2, MYH15, ENG, GCKR, MIR29B1, MUCL3, STIP1, DNM1L, TUBB1, HARS1, ASL, APOA5, TOP2A, SLC11A1, E2F1, LRTOMT, APOL1, HSPA1B, PLEKHG4,
CLEC16A, REV1, TRIP4, FGFR3, RAB33B, TYK2, RPL5, CEP290, HHAT, CLOCK, PRPF31, CFB, MEN1, DFNB55, CHAT, CXCL8, SPD3, WDR72, PICALM, ZDHHC8, CYP11B2, CSH1, HCP5, WNT2, NONO,
CCND2, HNF1B, CREBBP, ACVRL1, DDX11, SPAST, PNMT, ACAP3, GRIN2B, RPGR, HLA-DRB1, IL1B, ENO2, INPP4B, PRKCSH, AGO2, CLPTM1L, CD14, KCNQ1, L1RE1, CTNNA3, ADAD1, BEST2, RAB7A, FCGR3A,
CELF1, CHRNA5, CHIC2, VAX2, PPARA, MMP12, KIR3DS1, IGH, SH2B3, GATA3, ICOS, C9orf72, IBD5, SPRR4, SUPT6H, KCNQ5, VEGFA, GINS3, APAF1, VKORC1, NIT2, STX1A, MDM4, CCAT1, GSTM1,
PRLR, AKAP13, AR, POU3F4, PLCE1, TET2, HSP90AA5P, C4BPA, CEACAM16, SELP, PTH, TOPORS, UCP3, NFKBIL1, PLAGL1, CHN1, OPA4, P2RX2, MIR16-1, IFIH1, FOXE1, TECTA, SEPTIN2, GCK, MIR15A,
PPP3CA, DRD1, PRNP, SMN1, CHEK2, RAB29, TPH1, SPIB, HDAC2, DNMT3B, CBR1, C2, FSCN1P1, ASRGL1, UGT1A1, MDH1, ATXN2, MCDR3, HSPA4, TP73, KLK14, FOXP2, DNAAF4, EXOC2, HLA-DQA1,
DFNB33, TP53BP2, CRHR2, HHIP, NPAT, CHRM2, CTLA4, ATPAF2, MC1R, ABCB11, GOPC, CYP1A1, FAM3C, MMAB, PMEL, EGLN1, RAB5B, IL1R2, SERPING1, MSMO1, AMELX, DPP6, GIMAP1, HIF3A, FLT3,
CYP2C9, SERPINI1, KCNJ11, AP1B1, UGT2B15, GREM2, AXIN1, RIT2, RAMP1, LDHA, TNFSF11, ELN, CAVIN3, SPRR2F, ENPP1, UCP2, CTCF, DLEU2, TGIF1, GYPA, GRIK2, KLF14, GFI1, HK1, PINK1,
IBSP, EPHB2, ASCL1, PEE1, NECTIN2, SLC18A2, IDDM8, PTGER4, ACVR2A, PTPN22, GRB7, HBA1, STX1B, APC, SLI1, L1CAM, PLN, TRG, JCAD, TAS2R38, MYOZ1, IGHE, MVK, MUS81, ALDH2,
PRKCG, SLC35D3, PON1, DLG2, CAV2, WDR62, NOS2, GRIN2A, CLTCL1, ZNF782, ITGAL, HSF4, MBD5, KLK3, TLR2, DNMT1, HLA-DRB4, PAX4, CACNA1H, SOCS1, IDDM9, HBG2, HABP2, FHIT, TSLP,
IRS1, PCDHA1, CDK6, PDGFRA, KCTD2, IL4R, RRIS, MED1, SPRY2, CHRNB4, ZNF510, LTBP2, ENO1, DEPDC5, MAOA, ZC3H14, APOBEC3H, SELENBP1, DIO3, ACE, SP4, APOC3, GLT6D1, LPAR6, HTR4,
VCP, SPG11, MYP1, APOA1, GRN, MRAS, LEP, FTO, FOXO1, HIC1, HSPA12B, PCSK1, RIC3, PRDM16, PARK16, CHRNA7, BSCL2, DHCR7, H2BC13, CDC6, CDKN2A-AS1, LMO1, BCL11B, CCL17, LUM,
MCPH1, STAT6, SORL1, MDM2, CD59, ATXN7, CHGA, PRPS1, MST1, TMEFF2, ARL15, HNRNPC, TMEM231, DPP4, MTPAP, PLA2G6, MIR191, CYP1A2, KLK4, F2RL3, MYB, MEF2A, PRDX4, ABO, GSDMA,
HGF, LDLR, MMEL1, ANK1, CYP11B1, PPARG, UGT1A, NPSR1, CBX5, CD151, IL2RA, GINGF3, TNFAIP3, TERC, GPR180, RGS4, GRM1, HTT, FKBP5, FABP3, NDUFA1, ARSI, STARD3, CEBPA, ABAT,
TAC1, HBBP1, FUT2, ITCH, CADM3, ABCG8, SYT1, ANIB1, TBK1, CD36, KIF1B, CBFA2T3, ADIPOQ, PLIN1, DAOA, TSHR, NPY, SS18, IRF5, PYY, IFNL3, APP, WASHC5, CRH, CD38,
PRKCH, FOXA1, TRA, DFNA53, IKZF1, GAL, SREBF1, STAT3, DDC, DFNA18, CHRNA4, WWC1, GBF1, CCK, DKK1, DLC1, APOBEC3B, PPFIA2, FOXL2, FRAS1, PGLYRP1, ATP6V1H, POR, HBA2, SERPINE1,
AMPH, GSTO1, TTK, CLCN4, IL17A, NR2E3, COL6A3, SLC30A8, CYP2C19, PROX1, TPO, MIR9-1, MECOM, PPP3CC, ACTBP2, TBX21, SLC4A5, SLC22A3, HACE1, FOXC2, GCLM, WFS1, MGP, LMAN2L, GCA,
FXN, IL2, LOXHD1, DAOA-AS1, AFG2A, PTPN21, GC, SPRR2G, IGK, ASIP, TYR, SLC25A13, DYT21, NGF, CFTR, MYH14, SPRR2B, HOXA9, ARHGAP29, WDR11, CDKN2B-AS1, TGFB1, TCAP, CD79B, CYP2C8,
MEOX1, NFKB1, SPRR2E, APOBEC3G, EVPL, RP1, TUBB2A, DAPK1, HBG1, ADORA2A, ITGA1, ICAM1, PGAP3, TNFRSF1A, DHFR, RARB, PKP2, TBX19, HHEX, NCDN, NPPA, TDRD1, IRF6, HNF1A, KRAS,
SERPINF1, LPP, MYO1A, TRB, AP2B1, MPO, CNNM2, L3MBTL1, H3-4, TGFA, HOXB7, INS, BCL11A, GOT1L1, HNRNPK, TRPC3, PRKAR1A, SORBS1, RLN1, HLA-DQB1, F9, PINX1, KIR2DL5B, LOXL1, CAPN10,
C1QB, DUOX2, HIPK2, GFAP, COCH, RPS6KA1, CLDN5, PARK7, TNF, LCE3C, PON2, SOS1, TOM1L2, TAF15, MAPK8, SMPD1, CHRNA3, KITLG, WT1, NR1I2, ZFP57, UCK2, HLA-B, SAMHD1, MOG,
ZFP69, HRES1, PEG3-AS1, LY6E, GLUD1, TMEM240, MIR522, TARDBP, RGS12, SLC22A4, SPI1, VCAN, SLC6A9, KRIT1, NIPA1, NAT1, ADIPOR1, ARF5, GYPC, TBXT, CD247, PLD2, IL23R, SMAD7, BCL6,
DAO, MYAS1, IFNE, RUNX2, SDHA, NPY1R, ORMDL3, SMOC1, SMARCA4, SP7, ANK3, GPR174, C1QTNF5, CD6, TTN, CR1, IGKC, DTNBP1, GSTO2, GPI, LPL, C4B, NRG1, P2RX7, ABCA1,
TPMT, LDB1, LPAL2, CCL11, NLGN1, PSORS4, ZFHX3, SLC5A6, DCN, MBTPS2, EMSY, PCDHGC3, CACNA1C, MEFV, TUBA4B, LRRK2, GON4L, SERPINA1, AGT, CGNL1, NEGR1, CRLF2, ITGA2B, KDM5A, KMT2A,
COL4A3, ARRDC3, DFNA24, GNAS, TXNDC2, RASEF, REL, EIF4A2, LORICRIN, PALLD, DUP22Q11.2, POU5F1, ADAM10, THRA, CCR2, KCNQ1OT1, PRDX2, WNT10B, NANOG, SLC22A11, COL4A2, RAB38, CDKN2A, PTGFR, TUBB,
HTR1D, CLCNKB, HLA-E, AKR1B1, FCGR2A, DLX5, PTPRD, UCHL1, RASGRP1, AURKA, HBB, CMD1B, TCFL5, CRY2, HLA-DQA2, EGFR, TRANK1, CD34, VWF, IPO5, ERCC2, POU2AF1, MIR17, CRP, GNAI1,
TYMS, KIR3DL1, IL1RN, HSPA1A, IRX4, PTCHD1, AHRR, CD55, COL11A1, GSDMB, NF2, DLX6, TNFRSF1B, HSPB1, MEST, GRM3, PDE4B, GRIA4, BMPR1B, LRIG1, HCRT, POU2F2, TUBB4B, EGF, TLR9,
AIP, BIN1, BMF, HLA-A, DMPK, APOE, ADH4, STN1, FKRP, OPA1, CASP8AP2, SUOX, EEF1A1, HLCS, MC4R, GFRA2, GDF5, LPA, CALB2, OLIG1, TAGAP, TLR1, CNR1, EN2, CALCA,
GABRG1, PKD1, SCN9A, PLAT, EXT2, SOX9, RFX6, HRAS, PSEN1, CAND1, OTX1, BMPR1A, GPC5, COPD, PIGR, PAX6, IRGM, FAM167A, MIR125B1, MYP3, TPCN2, SLC17A1, USF1, FST, ADAP2,
CCR5, HLA-C, DUSP6, DFNB45, RAET1L, KLF12, AMIGO2, FOXP3, PPARGC1A, MIR517C, ABCA2, IKBKG, MIR133B, AIF1, ERAP2, LEMD3, SERPINB5, IRF1, RNF11, IL10, SNCA, MIR2682, DUSP9, APOB, GLC1L,
PDCD1, TCF4, NR1H3, HMGA2, TACSTD2, AP2A2, KL, PRM1, IREB2, HOXB1, ASPN, CCND1, ESR2, GABRB2, CARD14, CACNA1G, MTR, RB1, ORM1, SPRR1A, MAST4, NOC3L, EPB41L3, KNG1, IDE,
CTR9, INTS6, IRF7, ARG1, NUP50-DT, MNX1, UMOD, AK6, WDR36, XIST, MAP2K3, ALDH3A2, NCSTN, ADRB1, TMEM67, STAT4, FGFR1, ADH1B, NFE2, SIRPB1, PKD2, ESR1, TP53, USH1K, CASQ1,
HTR1B, KCNQ4, SCN5A, HBE1, SORBS2, SYN3, GPR35, LY6K, SOD2, GDF15, IL18, F12, TSPY1
